Organism: Mus musculus
Source: Enrichr library MGI Mammalian Phenotype 2017
Set type: genes associated with a phenotype

Genes (35):
- C2ORF71
- Lca5 (Leber congenital amaurosis 5 (human))
- Tulp1 (TUB like protein 1)
- Atxn7 (ataxin 7)
- Rp1l1 (retinitis pigmentosa 1 homolog like 1)
- Rp1 (retinitis pigmentosa 1 (human))
- Gngt1 (guanine nucleotide binding protein (G protein), gamma transducing activity polypeptide 1)
- Rbp3 (retinol binding protein 3, interstitial)
- Rpgr (retinitis pigmentosa GTPase regulator)
- C1qtnf5 (C1q and tumor necrosis factor related protein 5)
- Guca1a (guanylate cyclase activator 1a (retina))
- Nrl (neural retina leucine zipper gene)
- Mef2d (myocyte enhancer factor 2D)
- Naglu (alpha-N-acetylglucosaminidase (Sanfilippo disease IIIB))
- Atp8a2 (ATPase, aminophospholipid transporter-like, class I, type 8A, member 2)
- Stra6 (stimulated by retinoic acid gene 6)
- Lrat (lecithin-retinol acyltransferase (phosphatidylcholine-retinol-O-acyltransferase))
- Cln8 (CLN8 transmembrane ER and ERGIC protein)
- Rpe65 (retinal pigment epithelium 65)
- Rho (rhodopsin)
- Pde6a (phosphodiesterase 6A, cGMP-specific, rod, alpha)
- Lztfl1 (leucine zipper transcription factor-like 1)
- Rom1 (rod outer segment membrane protein 1)
- Syne2 (spectrin repeat containing, nuclear envelope 2)
- Atp1b2 (ATPase, Na+/K+ transporting, beta 2 polypeptide)
- Whrn (whirlin)
- Ush2a (usherin)
- Prph2 (peripherin 2)
- Fscn2 (fascin actin-bundling protein 2)
- Chm (CHM Rab escort protein)
- Mfsd2a (MFSD2 lysolipid transporter A, lysophospholipid)
- Saxo6 (stabilizer of axonemal microtubules 6)
- Lamb2 (laminin, beta 2)
- Nr2e3 (nuclear receptor subfamily 2, group E, member 3)
- Crb1 (crumbs family member 1, photoreceptor morphogenesis associated)

Gene set: MP:0008587 short photoreceptor outer segment
